Organism: Saccharomyces cerevisiae S288C
Source: Saccharomyces Genome Database phenotype annotations

Genes whose perturbation gives this phenotype (8):
- ERG7 (lanosterol synthase ERG7): null, heterozygous diploid, systematic mutation set PMID:14718172
- FZF1 (Fzf1p): null, heterozygous diploid, systematic mutation set PMID:14718172
- NBP35 (Fe-S cluster-binding ATPase): null, heterozygous diploid, systematic mutation set PMID:14718172
- QCR10 (ubiquinol--cytochrome-c reductase subunit 10): null, heterozygous diploid, systematic mutation set PMID:14718172
- RDL1 (thiosulfate sulfurtransferase RDL1): null, heterozygous diploid, systematic mutation set PMID:14718172
- YHL042W (uncharacterized protein): null, heterozygous diploid, systematic mutation set PMID:14718172
- YKR073C (uncharacterized protein): null, heterozygous diploid, systematic mutation set PMID:14718172
- YPL071C (uncharacterized protein): null, heterozygous diploid, systematic mutation set PMID:14718172

Phenotype: resistance to chemicals: decreased (molsidomine)
Parent terms: is a resistance to chemicals: decreased
